# Genital Neoplasms, Female

Organism: Homo sapiens
Source: DisGeNET, all sources
Class: Neoplastic Process

Score 0.3 or more (1):
- HP (haptoglobin)

Score below 0.1, mostly text-mined (11):
BRCA1, BRAF, ERBB2, SMAD4, MLH1, ABCC1, MSH2, XRCC1, ABCC3, MARCKSL1, WLS

UMLS: C0017416
